Filarial Elephantiases
Homo sapiens, Enrichr library DisGeNET

Set type: genes associated with a disease
Resource: https://www.disgenet.org

Genes (19):
- CISH (cytokine inducible SH2 containing protein)
- GGTLC1 (gamma-glutamyltransferase light chain 1)
- GPT2 (glutamic--pyruvic transaminase 2)
- IGHG3 (immunoglobulin heavy constant gamma 3 (G3m marker))
- IL10 (interleukin 10)
- LOC102724197 (inactive glutathione hydrolase 2)
- NARS1 (asparaginyl-tRNA synthetase 1)
- NARS2 (asparaginyl-tRNA synthetase 2, mitochondrial)
- NFKB1 (nuclear factor kappa B subunit 1)
- SOCS1 (suppressor of cytokine signaling 1)
- SOCS3 (suppressor of cytokine signaling 3)
- SOCS4 (suppressor of cytokine signaling 4)
- SOCS5 (suppressor of cytokine signaling 5)
- SOCS7 (suppressor of cytokine signaling 7)
- TLR1 (toll like receptor 1)
- TLR2 (toll like receptor 2)
- TLR4 (toll like receptor 4)
- TLR9 (toll like receptor 9)
- VEGFA (vascular endothelial growth factor A)
